# microcephaly, epilepsy, and diabetes syndrome 1

Organism: Homo sapiens
Source: GenCC gene-disease validity submissions

Genes (2):
- TMEM167A (transmembrane protein 167A): supportive (autosomal recessive, Orphanet) PMID:40924476
- IER3IP1 (immediate early response 3 interacting protein 1): strong (autosomal recessive, Labcorp Genetics (formerly Invitae)) PMID:21835305 PMID:22991235; strong (autosomal recessive, G2P) PMID:21835305 PMID:22991235

Identifier: MONDO:0031481
